Organism: Homo sapiens
Source: Human Phenotype Ontology gene annotations

Genes with this phenotype in their diseases (2):
- CCND1 (cyclin D1): von Hippel-Lindau disease (OMIM:193300)
- VHL (von Hippel-Lindau tumor suppressor): von Hippel-Lindau disease (OMIM:193300)

Phenotype: Spinal hemangioblastoma
A hemangioblastoma of the spinal cord.
Identifier: HP:0009713
Parent terms: is a Spinal cord tumor; is a Hemangioblastoma
